# lobula layer 1

Organism: Drosophila melanogaster
Source: Alliance of Genome Resources curated wild-type expression

Layer of the lobula that abuts the second optic chiasm. It is defined by the bushy arborizations of the T5 neurons, and by the terminal arborizations of transmedullary neuron Tm1 and Tm9.

Genes expressed here (3):
- ChAT (Choline acetyltransferase): (adult stage, immunohistochemistry) PMID:10441750
- Met (Methoprene-tolerant): (adult stage, in situ reporter) PMID:28522854
- ort (ora transientless): (adult stage, in situ reporter) PMID:18957224

Identifier: FBbt:00003853
Synonyms: lobula layer Lo1; T5 layer
Parent terms: is a lobula layer
